potassium ion homeostasis
Mus musculus, Gene Ontology annotations

Any process involved in the maintenance of an internal steady state of potassium ions within an organism or cell.

Identifier: GO:0055075
Parent terms: is a monoatomic cation homeostasis; is a inorganic ion homeostasis
Child terms with annotated genes: intracellular potassium ion homeostasis (19)
Aspect: biological process
Evidence codes: IDA direct assay; IEA electronic annotation; IMP mutant phenotype; ISO sequence orthology; ISS sequence or structural similarity

Genes annotated directly (14):
- Upk3a (uroplakin 3A): acts upstream of or within, IMP PMID:12388410
- Kcnj10 (potassium inwardly-rectifying channel, subfamily J, member 10): acts upstream of or within, IMP PMID:16306174; IMP PMID:17942730
- Kcna5 (potassium voltage-gated channel, shaker-related subfamily, member 5): involved in, ISO; IEA
- Slc12a4 (solute carrier family 12, member 4): involved in, ISS
- Umod (uromodulin): acts upstream of or within, IMP PMID:29357410
- Nr3c2 (nuclear receptor subfamily 3, group C, member 2): involved in, IMP PMID:24206662
- Scnn1b (sodium channel, nonvoltage-gated 1 beta): acts upstream of or within, IMP PMID:28567665
- Wnk1 (WNK lysine deficient protein kinase 1): involved in, IMP PMID:25113964
- Kcnq1 (potassium voltage-gated channel, subfamily Q, member 1): involved in, IMP PMID:16314573
- Slc12a6 (solute carrier family 12, member 6): involved in, IDA PMID:10347194
- Atp6v1b1 (ATPase, H+ transporting, lysosomal V1 subunit B1): acts upstream of or within, IMP PMID:24051376
- Atp12a (ATPase, H+/K+ transporting, nongastric, alpha polypeptide): acts upstream of or within, IMP PMID:9449685
- Kcnh2 (potassium voltage-gated channel, subfamily H (eag-related), member 2): involved in, ISO
- Klhl3 (kelch-like 3): involved in, IMP PMID:24821705

Further genes annotated to more specific terms (18):
Kcnj13, Kcnma1, Bsnd, Atp1a3, Atp1b1, Atp1b2, Kctd7, Slc12a2, Atp1a2, Atp4a, Atp4b, Atp1a4, Atp1b3, Camk2d, Znrf2, Ywhae, Prkaca, Atp1a1
